Organism: Mus musculus
Source: CellMarker 2.0
Tissue: Colon
Condition: normal

Marker genes (1):
- Ch25h (cholesterol 25-hydroxylase): experiment (PMID 33658717)

Cell type: Stromal cell, Colon
Cell Ontology: CL:0000499
Papers: MAP3K2-regulated intestinal stromal cells define a distinct stem cell niche. Nature 2021 (PMID 33658717)
